Organism: Homo sapiens
Source: DGIdb

Targets (12):
- ABCC1 (ATP binding cassette subfamily C member 1 (ABCC1 blood group)): NCI
- POLA1 (DNA polymerase alpha 1, catalytic subunit): inhibitor; ChEMBL
- POLA2 (DNA polymerase alpha 2, accessory subunit): inhibitor; ChEMBL
- POLD1 (DNA polymerase delta 1, catalytic subunit): inhibitor; ChEMBL
- POLD2 (DNA polymerase delta 2, accessory subunit): inhibitor; ChEMBL
- POLD3 (DNA polymerase delta 3, accessory subunit): inhibitor; ChEMBL
- POLD4 (DNA polymerase delta 4, accessory subunit): inhibitor; ChEMBL
- POLE (DNA polymerase epsilon, catalytic subunit): inhibitor; ChEMBL
- POLE2 (DNA polymerase epsilon 2, accessory subunit): inhibitor; ChEMBL
- POLE3 (DNA polymerase epsilon 3, accessory subunit): inhibitor; ChEMBL
- PRIM1 (DNA primase subunit 1): inhibitor; ChEMBL
- PRIM2 (DNA primase subunit 2): inhibitor; ChEMBL

Compound: TROXACITABINE
